GO term: negative regulation of osteoclast proliferation
Species: Macaca mulatta
Database: Gene Ontology annotations
Description: Any process that decreases the rate, frequency, or extent of the multiplication or reproduction of osteoclasts, resulting in the expansion of an osteoclast cell population.
Identifier: GO:0090291
Parent terms: is a negative regulation of leukocyte proliferation; is a regulation of osteoclast proliferation
Regulates: negatively regulates osteoclast proliferation
Aspect: biological process
Evidence codes: IEA electronic annotation

Genes annotated directly (2):
- PHF7 (PHD finger protein 7): involved in, IEA
- GREM1 (gremlin 1, DAN family BMP antagonist): involved in, IEA
